GO term: vestibulocochlear nerve maturation
Species: Macaca mulatta
Database: Gene Ontology annotations
Description: A developmental process, independent of morphogenetic (shape) change, that is required for the vestibulocochlear nerve to attain its fully functional state. This sensory nerve innervates the membranous labyrinth of the inner ear. The vestibular branch innervates the vestibular apparatus that senses head position changes relative to gravity. The auditory branch innervates the cochlear duct, which is connected to the three bony ossicles which transduce sound waves into fluid movement in the cochlea.
Identifier: GO:0021647
Parent terms: is a cranial nerve maturation; part of vestibulocochlear nerve development
Aspect: biological process
Evidence codes: IEA electronic annotation

Genes annotated directly (1):
- NPR2 (natriuretic peptide receptor 2): involved in, IEA
